Organism: Homo sapiens
Source: Gene Ontology annotations
Aspect: biological process
Evidence codes: IEA electronic annotation; ISS sequence or structural similarity

Genes annotated directly (4):
- FFAR2 (free fatty acid receptor 2): involved in, ISS; IEA
- FFAR3 (free fatty acid receptor 3): involved in, ISS
- IL10 (interleukin 10): involved in, IEA
- IL10RA (interleukin 10 receptor subunit alpha): involved in, IEA

Further genes annotated to more specific terms (185):
PER2 RAPGEF3 HFE PPP3CB FFAR4 BMP8A PCK2 DOC2B GPLD1 CDK16 ISL1 GCG SOX4 EIPR1 BMAL1 ADCYAP1 PAX8 TUNAR GIP GIPR DYNLL1 KCNA5 MLXIPL IRS1 ADCY8
PPARD OXCT1 RFX6 CAPN10 SLC16A1 CARTPT GHRH SELENOT PRKD1 CASR GHSR SRRM3 INS FOXO1 ADCY5 UCP2 NR0B2 GRP NLGN2 TNFSF11 SCT NEUROD1 ACSL4 KCNJ11 HNF4A
JAK2 CAMP CRH KCNB1 BRSK2 ADRA2A RAB8B TRPM4 PRKCA INHBB IL6 STXBP4 PSMD9 KCNK16 CHGA PICK1 NR1D1 RAPGEF4 ABAT TNF NR1H4 HADH ILDR1 STX1A REST
CD38 BAD UQCC2 RFX3 SLC9B2 ABCA12 IRS2 TARDBP GABBR1 EFNA5 HNF1A PLA2G6 G6PC2 MYRIP TFR2 MIDN TCF7L2 SYBU PDX1 STX4 ITSN1 CRHBP JAGN1 GPER1 SSTR5
RASL10B FGG CELA2A FGB SYT7 AACS UCN UCN3 CLOCK ALOX5 PASK ADRA2C GNAS SNAP25 C2CD2L SLC30A8 FAM3D HLA-DRB1 KLF7 IL1B PRKN TRPA1 RAC1 NPFF CHD7
PIM3 MTNR1B NOS2 AIMP1 TM7SF3 GNAZ NMU PDE8B SIRT3 GCK BLK CCN3 NNAT ZBED6 LRRC8A FGA SIRT4 ECRG4 DRD2 BAIAP3 GNAO1 SLC8B1 IL6R SRI RBP4
PRKACB PRKACG SLC2A2 MCU PRKACA NKX6-1 RPH3AL CACNG4 ABCC8 CRHR1 TFAP2B TRPM5 ARRB1 GLUD1 ALDOA LEP SLC25A22 FOXA2 OSBP HTR2C GHRHR CACNA2D1 NADK IFNG SIRT6
CCL5 CRHR2 ENSA GPRC6A EPHA5 IL6ST GHRL MRGPRE CPT1A FFAR1

GO term: regulation of peptide hormone secretion
Any process that modulates the rate, frequency, or extent of the regulated release of a peptide hormone from secretory granules.
Identifier: GO:0090276
Parent terms: is a regulation of peptide secretion; is a regulation of hormone secretion
Regulates: regulates peptide hormone secretion
Child terms with annotated genes: regulation of corticotropin-releasing hormone secretion (3); regulation of insulin secretion (152); regulation of corticotropin secretion (8); regulation of growth hormone secretion (10); regulation of glucagon secretion (8); regulation of somatostatin secretion (2); positive regulation of peptide hormone secretion (110); negative regulation of peptide hormone secretion (35); regulation of thyroid-stimulating hormone secretion (1)
